Organism: Homo sapiens
Source: Enrichr library Rare Diseases AutoRIF Gene Lists
Set type: genes associated with a disease
Resource: https://amp.pharm.mssm.edu/geneshot/

Genes (10):
- CCL2 (C-C motif chemokine ligand 2)
- CCL20 (C-C motif chemokine ligand 20)
- CCR5 (C-C motif chemokine receptor 5)
- CEL (carboxyl ester lipase)
- CTRL (chymotrypsin like)
- KIT (KIT proto-oncogene, receptor tyrosine kinase)
- MECOM (MDS1 and EVI1 complex locus)
- MYC (MYC proto-oncogene, bHLH transcription factor)
- SHBG (sex hormone binding globulin)
- TNF (tumor necrosis factor)

Gene list: HEC syndrome
